Gene list: RelB:p52 (NF-kappaB)
Species: Homo sapiens
Database: Harmonizome dataset MotifMap Predicted Transcription Factor Targets
Set type: transcription factor
Association: target gene-transcription factor associations predicted using known transcription factor binding site motifs
Measurement: association by computational motif search

Genes (91):
- AHI1 (Abelson helper integration site 1)
- ALG6 (ALG6 alpha-1,3-glucosyltransferase)
- BCL6B (BCL6B transcription repressor)
- BIRC2 (baculoviral IAP repeat containing 2)
- BIRC3 (baculoviral IAP repeat containing 3)
- BMP2K (BMP2 inducible kinase)
- BSPRY (B-box and SPRY domain containing)
- CD40 (CD40 molecule)
- CDK8 (cyclin dependent kinase 8)
- CEP152 (centrosomal protein 152)
- CFAP161 (cilia and flagella associated protein 161)
- CLPTM1 (CLPTM1 regulator of GABA type A receptor forward trafficking)
- COMMD3 (COMM domain containing 3)
- COMMD3-BMI1 (COMMD3-BMI1 readthrough)
- CREB1 (cAMP responsive element binding protein 1)
- CSDE1 (cold shock domain containing E1)
- CSF2RB (colony stimulating factor 2 receptor subunit beta)
- CSRP1 (cysteine and glycine rich protein 1)
- DSP (desmoplakin)
- DTX4 (deltex E3 ubiquitin ligase 4)
- DUSP22 (dual specificity phosphatase 22)
- EGFR (epidermal growth factor receptor)
- EGR2 (early growth response 2)
- EIF5A (eukaryotic translation initiation factor 5A)
- ELF3 (E74 like ETS transcription factor 3)
- EML2 (EMAP like 2)
- ENTREP1 (endosomal transmembrane epsin interactor 1)
- ETV3L (ETS variant transcription factor 3 like)
- FBRS (fibrosin)
- FFAR2 (free fatty acid receptor 2)
- FLJ31104
- FTHL17 (ferritin heavy chain like 17)
- GATA4 (GATA binding protein 4)
- GLRA2 (glycine receptor alpha 2)
- GPBP1 (GC-rich promoter binding protein 1)
- GPR21 (G protein-coupled receptor 21)
- GREM1 (gremlin 1, DAN family BMP antagonist)
- HIVEP1 (HIVEP zinc finger 1)
- ICAM1 (intercellular adhesion molecule 1)
- IKBKE (inhibitor of nuclear factor kappa B kinase subunit epsilon)
- IRF8 (interferon regulatory factor 8)
- ITPKC (inositol-trisphosphate 3-kinase C)
- KAT7 (lysine acetyltransferase 7)
- KIT (KIT proto-oncogene, receptor tyrosine kinase)
- KRTAP13-1 (keratin associated protein 13-1)
- KSR1 (kinase suppressor of ras 1)
- LINC00570 (long independently transcribed non-coding RNA 570)
- LOC646626
- MADCAM1 (mucosal vascular addressin cell adhesion molecule 1)
- METTL1 (methyltransferase 1, tRNA methylguanosine)
- MIR129-2 (microRNA 129-2)
- MIR1538 (microRNA 1538)
- MIR4322 (microRNA 4322)
- MIR449C (microRNA 449c)
- MLLT11 (MLLT11 transcription factor 7 cofactor)
- MMP9 (matrix metallopeptidase 9)
- MPZL2 (myelin protein zero like 2)
- MSL1 (MSL complex subunit 1)
- NCS1 (neuronal calcium sensor 1)
- NDUFS2 (NADH:ubiquinone oxidoreductase core subunit S2)
- NFKBIB (NFKB inhibitor beta)
- NTNG1 (netrin G1)
- ORAI1 (ORAI calcium release-activated calcium modulator 1)
- PAK3 (p21 (RAC1) activated kinase 3)
- PATJ (PATJ crumbs cell polarity complex component)
- PFN1 (profilin 1)
- PRDM12 (PR/SET domain 12)
- RABGAP1 (RAB GTPase activating protein 1)
- REL (REL proto-oncogene, NF-kB subunit)
- RELT (RELT TNF receptor)
- RPS6KA4 (ribosomal protein S6 kinase A4)
- SCAF1 (SR-related CTD associated factor 1)
- SEC24A (SEC24 homolog A, COPII component)
- SETD5 (SET domain containing 5)
- SH2B3 (SH2B adaptor protein 3)
- SLC12A8 (solute carrier family 12 member 8)
- SORL1 (sortilin related receptor 1)
- ST7 (suppression of tumorigenicity 7)
- TDRD10 (tudor domain containing 10)
- TNFAIP3 (TNF alpha induced protein 3)
- TOM1L1 (target of myb1 like 1 membrane trafficking protein)
- TOR3A (torsin family 3 member A)
- TRPT1 (tRNA phosphotransferase 1)
- UBE2E1 (ubiquitin conjugating enzyme E2 E1)
- UBL7 (ubiquitin like 7)
- UCK2 (uridine-cytidine kinase 2)
- VANGL2 (VANGL planar cell polarity protein 2)
- VIM (vimentin)
- VRTN (vertebrae development associated)
- ZBTB39 (zinc finger and BTB domain containing 39)
- ZNRF1 (zinc and ring finger 1)
